microRNA set: Ppp2r3d
Species: Mus musculus
Database: miEAA, miRTarBase mature

microRNAs (13):
- mmu-miR-105
- mmu-miR-150-5p
- mmu-miR-291a-3p
- mmu-miR-291a-5p
- mmu-miR-291b-5p
- mmu-miR-294-3p
- mmu-miR-295-3p
- mmu-miR-302a-3p
- mmu-miR-302b-3p
- mmu-miR-302d-3p
- mmu-miR-3110-5p
- mmu-miR-5125
- mmu-miR-5127
